Organism: Mus musculus
Source: Alliance of Genome Resources curated wild-type expression
Aspect: anatomical structure

Genes expressed here (26):
- Alcam (activated leukocyte cell adhesion molecule): (TS23, RNA in situ) PMID:34003106
- Apod (apolipoprotein D): (TS23, RNA in situ) PMID:34003106
- Boc (BOC cell adhesion associated, oncogene regulated): (TS23, RNA in situ) PMID:29139542
- C1qa (complement component 1, q subcomponent, alpha polypeptide): (TS23, RNA in situ) PMID:34003106
- Ca13 (carbonic anhydrase 13): (TS23, RNA in situ) PMID:23233153
- Ca2 (carbonic anhydrase 2): (TS23, RNA in situ) PMID:23233153
- Ca3 (carbonic anhydrase 3): (TS23, RNA in situ) PMID:34003106; (TS23, RNA in situ) PMID:23233153
- Cldn11 (claudin 11): (TS23, RNA in situ) PMID:34003106
- Coch (cochlin): (TS23, RNA in situ) PMID:34003106
- Col2a1 (collagen, type II, alpha 1): (TS23, RNA in situ) PMID:34003106
- Col3a1 (collagen, type III, alpha 1): (TS23, RNA in situ) PMID:34003106
- Col9a1 (collagen, type IX, alpha 1): (TS23, RNA in situ) PMID:34003106
- Col9a3 (collagen, type IX, alpha 3): (TS23, RNA in situ) PMID:34003106
- Crym (crystallin, mu): (TS23, RNA in situ) PMID:34003106
- Dcn (decorin): (TS23, RNA in situ) PMID:34003106
- Gata2 (GATA binding protein 2): (TS22, immunohistochemistry) PMID:20652952; (TS22, RNA in situ) PMID:20652952
- Gpc3 (glypican 3): (TS23, RNA in situ) PMID:34003106
- Igfbp2 (insulin-like growth factor binding protein 2): (TS23, RNA in situ) PMID:34003106
- Jag1 (jagged 1): (TS26, RNA in situ) PMID:9858718
- Notch1 (notch 1): (TS26, RNA in situ) PMID:9858718
- Pou3f4 (POU domain, class 3, transcription factor 4): (TS23, RNA in situ) PMID:34003106
- Ptn (pleiotrophin): (TS22, immunohistochemistry) PMID:7867507
- Sema3d (sema domain, immunoglobulin domain (Ig), short basic domain, secreted, (semaphorin) 3D): (TS23, RNA in situ) PMID:34003106
- Slc1a3 (solute carrier family 1 (glial high affinity glutamate transporter), member 3): (TS23, RNA in situ) PMID:34003106
- Tbx18 (T-box18): (TS23, RNA in situ) PMID:34003106
- Wif1 (Wnt inhibitory factor 1): (TS23, RNA in situ) PMID:34003106

Further genes annotated to more specific terms (36):
Adamts10 Adamts9 Aif1 Akr1c6 Aldh1a2 Arnt Arnt2 Cd44 Chd7 Cnmd Cpz Cyp26a1 Cyp26b1 Dct Dusp7 Dusp9 Egr1 Enpp2 Fgfr1 Fgfr4 Gata3 Inhba Lef1 Lrig2 Nnat
Npas3 Pecam1 Rarb Smad1 Smad5 Smad9 Sned1 Spry4 Tex15 Tgfa Tgfbi

Structure: vestibular component mesenchyme
Identifier: EMAPA:32887
Parent terms: is a inner ear mesenchyme; part of inner ear vestibular component
Child terms with annotated genes: saccule mesenchyme (6); utricle mesenchyme (5); cochlear duct mesenchyme (25); semicircular canal mesenchyme (10)
